Organism: Homo sapiens
Source: ChEA3 tissue library, circulatory
Content: genes co-expressed with the factor in samples of this tissue

Co-expressed genes (300):
BRD4, RP11-574K11.31, BRD3, ZBTB7A, AHDC1, DEGS2, RP11-468E2.2, GRIK5, NR2F2, TOB2, CMIP, RPL7P26, SYNGAP1, BCAM, EEF1A1P29, MLXIP, CCNI, EEF1A1P24, EEF1A1P4, MSI1, PCDH17, FXYD6, ITGB4, EPAS1, BANF1P3,
EEF1A1P12, RPL29P12, EIF4BP2, SOX12, CMBL, RP11-468E2.4, ACTN4P1, RP11-183G22.1, RPL23AP63, PCBP2, RPS4XP22, RPL5P27, SNX22, CIC, CBX6, EEF1A1P22, CFL1P2, RPL12P15, SRGAP2B, RP11-296A18.5, PPP2R5E, RPL36A-HNRNPH2, TLE3, ARK2C, RPS2P35,
PHF12, ASAP1, HOXA10-HOXA9, CPNE5, EEF1A1P33, RUNX1T1, EEF1A1P38, WWTR1, MTCO1P2, DLGAP4, MBD6, RP11-326E7.1, MAVS, RPL13P12, SLC6A6, ZBED3, RPL5P18, TSPAN11, CPLX1, SKI, MIMS3P, ACTG1P15, EEF1A1P13, REC8, EEF1A1P25,
PHKG1, RPS15AP5, FGD1, CTC-260F20.3, ZNF423, RP11-159H3.1, GATA3, HNRNPA1P61, C5orf24, RPL7P19, GATAD2B, AQP5, RP11-476B13.2, ALDH3A1, R3HDM2, ANKRD19P, IRF2BPL, RP11-342F17.1, DDTL, EEF1A1P17, GAPDHP67, RPL21P4, RNF44, RPL21P75, AC016894.1,
MMACHC, PPP1R14BP2, TPT1P12, MTND6P22, EEF1A1P9, PRR12, BDH2P1, ADA2, RPL5P9, RP5-1057J7.1, RP4-738P11.3, USP42, ZMAT3, SELENON, GS1-184P14.2, PLEKHG2, RP11-568J23.1, RPL17-C18orf32, FBRSL1, RP11-10D7.5, TPT1P11, RP11-140L24.4, RP1-228H13.2, RPRD2, RP11-219G10.1,
RP11-112J1.1, ZMIZ1, RPSAP45, EEF1A1P19, RPL23AP57, RP11-771F20.1, RP11-104D3.2, SLC5A10, RPL9P7, ZNF362, LINGO1, MAPRE2, FOXB1, STOM, RPL7P36, PBX2, PHC1, RP11-553P9.1, RPSAP29, EMCN, ST3GAL2, RP11-475C16.1, GS1-257G1.1, RHOXF2, GFOD1,
RPL10P1, BICRA, RFX1, SLCO2A1, AQP6, RP11-435I10.4, RP11-58A17.2, RFK, HNRNPA1P34, ZNF785, CTC-281F24.2, SALL4, AP000281.1, SLC5A2, FTH1P16, LARP1, EEF1A1P28, KMT5AP1, CIMAP3, CASKIN1, RPL10AP6, STX16, RP11-146N23.1, RP1-292B18.1, WDR45BP1,
RPL29P7, RPS2P2, SHANK3, SRRM1, ELK3, MNT, SOX2, RTF1, HNRNPA3P7, LIX1L, RP4-706A16.3, ZNF90, MIDN, ST8SIA6, MTRNR2L3, ATP6V1C2, FOXC2, HNRNPA1P12, AIF1L, DLEC1, PLTP, RPL29P3, DENND5B, PABPC1P10, RP11-439L8.2,
AC000089.3, EIF3CL, FOXN3P1, MLLT6, TMSB4XP4, RPL5P5, HNRNPA1P65, KCTD12, AC090498.1, ZCCHC14, ULK1, RPL21P9, PAK2, RPL19P20, RP11-1029M24.1, PHACTR4, EEF1GP3, FAM120A2P, RPL23AP37, HIVEP3, AC008686.1, ZMIZ2, SOX13, RPS3AP9, PDLIM1P1,
RPL17P26, MTMR10, ARID1A, GRIP2, ADAMTS18, EEF1A1P14, BGN, JPH4, RP1-283E3.4, P2RY11, RILPL1, VAMP2, ZFP36L1, NKX6-2, POU6F1, RPL7AP34, RPL7P59, RP11-14C10.2, FLI1, FBXL7, RP11-9L18.2, KBTBD6, RP11-432F4.2, LTBP3, P2RX5-TAX1BP3,
RAB14, AC092569.2, ADGRL1, COL8A2, RPS4XP13, UBE2R2, RPL12P19, CCT5P2, INO80B-WBP1, PIP5K1C, CTD-2013N17.1, AC016712.2, DNAJB5P1, FGFR1, SETD1B, HOXA5, WASL, MTND6P4, MEF2D, SERPINH1P1, TIAL1, HIP1, RPS2P48, RPL3P7, ZNF467,
LDLRAD2, GAPDHP46, RPS3AP43, RP11-352E6.2, FIGNL2, MARK2, EIF4BP9, PRKACA, ATXN2L, TRIM5, CROT, PDLIM1, HNRNPA0, JAG2, CTD-2576F9.1, HNRNPA1P35, CES4A, BAIAP3, CNN2P4, RPL7AP33, RPL12P33, RPL7P12, RPL7AP8, RP11-685B14.1, RP11-286H14.4

Transcription factor: NFIC (nuclear factor I C)
